Organism: Mus musculus
Source: Gene Ontology annotations
Aspect: biological process
Evidence codes: IMP mutant phenotype

Genes annotated directly (1):
- Smpd3 (sphingomyelin phosphodiesterase 3, neutral): acts upstream of or within, IMP PMID:22383528

Further genes annotated to more specific terms (8):
- Ap2a1 (adaptor-related protein complex 2, alpha 1 subunit)
- Cltc (clathrin heavy chain)
- Egf (epidermal growth factor)
- Has2
- Nfkb1 (nuclear factor of kappa light polypeptide gene enhancer in B cells 1, p105)
- Pdgfb (platelet derived growth factor subunit B)
- Ptger4 (prostaglandin E receptor 4 (subtype EP4))
- Tgfb1 (transforming growth factor, beta 1)

GO term: regulation of hyaluronan biosynthetic process
Any process that modulates the frequency, rate or extent of hyaluronan biosynthetic process.
Identifier: GO:1900125
Synonyms: regulation of hyaluronan anabolism; regulation of hyaluronan biosynthesis; regulation of hyaluronan formation; regulation of hyaluronan synthesis
Parent terms: is a regulation of polysaccharide biosynthetic process
Regulates: regulates hyaluronan biosynthetic process
Child terms with annotated genes: negative regulation of hyaluronan biosynthetic process (4); positive regulation of hyaluronan biosynthetic process (5)
